Organism: Caenorhabditis elegans
Source: Gene Ontology annotations
Aspect: molecular function
Evidence codes: IDA direct assay; IEA electronic annotation

Genes annotated directly (1):
- cyn-13 (Peptidyl-prolyl cis-trans isomerase;Peptidyl-prolyl cis-trans isomerase E): enables, IDA PMID:12718884

Genes annotated directly: enables, IEA (9):
- crn-1 (Flap endonuclease 1)
- exo-1 (Exonuclease 1)
- exo-3 (DNA-(apurinic or apyrimidinic site) endonuclease;exodeoxyribonuclease III)
- fan-1
- gen-1 (GEN1 Holliday junction resolvase homolog)
- rnh-1.0 (Ribonuclease H1;ribonuclease H)
- rnh-1.1 (ribonuclease H)
- rnh-1.3 (RNase H type-1 domain-containing protein)
- xpg-1 (XPG (Xeroderma Pigmentosum group G) DNA repair gene homolog)

Further genes annotated to more specific terms (118):
alg-1, pnpt-1, alg-3, polg-1, elac-2, ire-1, M02B7.2, ergo-1, ccr-4, csr-1, crn-4, alg-2, mre-11, ccf-1, R02D3.8, ints-11, rpr-1, K07D4.2, tsen-2, K12D12.5, alg-5, mps-1, nobh-1, ZK1098.3, popl-1,
sago-1, ppw-2, alg-4, mrt-2, nth-1, Y6B3B.9, C27H6.9, panl-2, eri-1, Y56A3A.33, crn-3, Y59E9AR.2, C46G7.1, pde-12, dcr-1, mrpl-44, eme-1, lem-3, algn-8, dna-2, C08B6.8, mus-81, nyn-3, eol-1, rde-1,
crn-7, endu-1, ppw-1, Y51H4A.13, pms-2, C05C8.5, W02F12.4, Y57A10A.13, K05G3.1, xrn-1, disl-2, pgl-1, cps-6, Y17G7B.12, mrt-1, prg-1, apn-1, sago-2, Y24D9B.1, parn-1, C46G7.2, nonu-1, nuc-1, dbr-1, F44E5.15,
wago-5, nrde-3, wago-10, Y53F4B.39, rnh-2, dis-3, crn-6, parn-2, T09F3.4, F49C12.12, jkk-1, rde-8, wago-4, ZK1127.5, slx-1, tsen-34, tofu-2, W04A8.4, crn-2, egal-1, xpf-1, pole-1, mlh-1, pold-1, hrde-1,
rege-1, endu-2, mut-7, cpsf-3, Y59E9AR.8, drsh-1, T09F3.5, pqe-1, crn-5, rnh-1.2, mrpr-1, rnst-2, smg-5, pgl-3, ZK1248.15, wago-1, xrn-2, tsn-1

GO term: nuclease activity
Catalysis of the cleavage of ester linkages within nucleic acids.
Identifier: GO:0004518
Parent terms: is a catalytic activity, acting on a nucleic acid
Child terms with annotated genes: endonuclease activity (91); exonuclease activity (44); DNA nuclease activity (33); RNA nuclease activity (86)
